Organism: Mus musculus
Source: miEAA, miRWalk Organs mature

microRNAs (1):
mmu-miR-29c-3p

microRNA set: Podocytes
